Organism: Homo sapiens
Source: miEAA, miRTarBase mature

microRNAs (1):
- hsa-miR-122-5p

microRNA set: POMZP3
